Compound: PD119243
Species: Homo sapiens
Database: Probes & Drugs

Targets (15):
- TUBA1A (tubulin alpha 1a): biochemical pActivity 5.89
- TUBA1B (tubulin alpha 1b): biochemical pActivity 5.89
- TUBA1C (tubulin alpha 1c): biochemical pActivity 5.89
- TUBA3C (tubulin alpha 3c): biochemical pActivity 5.89
- TUBA3E (tubulin alpha 3e): biochemical pActivity 5.89
- TUBA4A (tubulin alpha 4a): biochemical pActivity 5.89
- TUBB (tubulin beta class I): biochemical pActivity 5.89
- TUBB1 (tubulin beta 1 class VI): biochemical pActivity 5.89
- TUBB2A (tubulin beta 2A class IIa): biochemical pActivity 5.89
- TUBB2B (tubulin beta 2B class IIb): biochemical pActivity 5.7
- TUBB3 (tubulin beta 3 class III): biochemical pActivity 5.89
- TUBB4A (tubulin beta 4A class IVa): biochemical pActivity 5.89
- TUBB4B (tubulin beta 4B class IVb): biochemical pActivity 5.89
- TUBB6 (tubulin beta 6 class V): biochemical pActivity 5.89
- TUBB8 (tubulin beta 8 class VIII): biochemical pActivity 5.89
